survival rate in stationary phase: decreased
Saccharomyces cerevisiae S288C, Saccharomyces Genome Database phenotype annotations

The rate of survival in liquid stationary phase cultures.

Genes whose perturbation gives this phenotype (81):
- ADY2 (Ady2p): null, classical genetics, elevated temperature (37°C), 10-100 fold reduction in colony-forming potential after 9 days at 37 deg C PMID:15456898
- ALD3 (aldehyde dehydrogenase (NAD(+)) ALD3): null, classical genetics, elevated temperature (37°C), reduction in colony-forming potential after incubation at 37 deg C in at least two of four trials PMID:15456898
- ARD1 (peptide alpha-N-acetyltransferase complex A subunit ARD1): null, classical genetics PMID:3907857; unspecified, classical genetics PMID:3907857; null, classical genetics PMID:18199684
- ARF1 (Arf family GTPase ARF1): null, classical genetics, 100-fold reduction in colony-forming potential after 25 days in water, without losing viability PMID:9748261
- ARF2 (Arf family GTPase ARF2): null, classical genetics, 10,000-fold reduction in colony-forming potential after 25 days in water, without losing viability PMID:9748261
- ATP1 (F1F0 ATP synthase subunit alpha): null, classical genetics, elevated temperature (37°C), 10-100 fold reduction in colony-forming potential after 2 days at 37 deg C PMID:15456898
- ATP2 (F1F0 ATP synthase subunit beta): null, classical genetics, elevated temperature (37°C), 10-100 fold reduction in colony-forming potential after 2 days at 37 deg C PMID:15456898; null, classical genetics PMID:18199684
- ATP3 (F1F0 ATP synthase subunit gamma): null, classical genetics, elevated temperature (37°C), 10-fold reduction in colony-forming potential after 6 days at 37 deg C, and 100-fold after 9 days at PMID:15456898
- CCW12 (Ccw12p): null, classical genetics PMID:15470095
- CDC40 (Cdc40p): null, classical genetics, 10,000-fold reduction in colony-forming potential after 25 days in water, without losing viability PMID:9748261
- CIS3 (Cis3p): null, classical genetics PMID:15470095
- CIT1 (citrate (Si)-synthase CIT1): null, classical genetics, elevated temperature (37°C), 100-1000 fold reduction in colony-forming potential after 6 days at 37 deg C PMID:15456898
- COX6 (cytochrome c oxidase subunit VI): null, classical genetics, elevated temperature (37°C), 100-1000 fold reduction in colony-forming potential after 6 days at 37 deg C PMID:15456898
- COX7 (cytochrome c oxidase subunit VII): null, classical genetics, elevated temperature (37°C), 10,000-fold reduction in colony-forming potential after 9 days at 37 deg C PMID:15456898
- CTA1 (catalase A): null, classical genetics, elevated temperature (37°C), 100-1000 fold reduction in colony-forming potential after 16 days at 37 deg C PMID:15456898
- DCS1 (5'-(N(7)-methyl 5'-triphosphoguanosine)-(mRNA) diphosphatase): null, classical genetics PMID:16963086
- DDR2 (Ddr2p): null, classical genetics PMID:18199684
- DOA4 (ubiquitin-specific protease DOA4): null, classical genetics PMID:18199684
- ETR1 (enoyl-): null, classical genetics, elevated temperature (37°C), 10-100 fold reduction in colony-forming potential after 9 days at 37 deg C PMID:15456898; null, classical genetics PMID:18199684
- FAA1 (long-chain fatty acid-CoA ligase FAA1): null, classical genetics, elevated temperature (37°C), 10-fold reduction in colony-forming potential after 9 days at 37 deg C, and 100-fold reduction after PMID:15456898
- FMP45 (Fmp45p): null, classical genetics, elevated temperature (37°C), 100-1000 fold reduction in colony-forming potential after 16 days at 37 deg C PMID:15456898; null, classical genetics PMID:18199684
- FUM1 (fumarase FUM1): null, classical genetics, incubated in water, fitness against starvation decreased relative to wild type cells PMID:21515692
- FUS3 (mitogen-activated serine/threonine-protein kinase FUS3): null, classical genetics, reduced temperature (4°C), >99% loss in viability after, 3 days at 30 deg C, followed by 4 weeks at 4 deg C PMID:1946350
- GLK1 (glucokinase): null, classical genetics, elevated temperature (37°C), 10-fold reduction in colony-forming potential after 16 days at 37 deg C PMID:15456898
- GPH1 (glycogen phosphorylase): null, classical genetics PMID:18804161
- GTT1 (bifunctional glutathione transferase/peroxidase): null, classical genetics, elevated temperature (37°C), 100-fold reduction in colony-forming potential after 9 days at 37 deg C, and 1000-fold reduction aft PMID:15456898
- HBT1 (Hbt1p): null, classical genetics, elevated temperature (37°C), 10-100 fold reduction in colony-forming potential after 9 days at 37 deg C PMID:15456898
- HOS2 (histone deacetylase HOS2): null, classical genetics PMID:22337769
- ICL1 (isocitrate lyase 1): null, classical genetics PMID:18199684; null, classical genetics, incubated in water, fitness against starvation decreased relative to wild type cells PMID:21515692
- IRA2 (Ras GTPase activating protein IRA2): null, classical genetics PMID:26498530
- KGD1 (alpha-ketoglutarate dehydrogenase KGD1): null, classical genetics, elevated temperature (37°C), 10-fold reduction in colony-forming potential after 6 days at 37 deg C, and 100-fold after 9 days at PMID:15456898
- LAS17 (actin-binding protein LAS17): null, classical genetics, 10,000-fold reduction in colony-forming potential after 25 days in water, without losing viability PMID:9748261
- MCA1 (Ca(2+)-dependent cysteine protease MCA1): null, classical genetics, survival in stationary phase measured after pre-growth on YPG PMID:16784770
- MDH1 (malate dehydrogenase MDH1): null, classical genetics, elevated temperature (37°C), 100-1000 fold reduction in colony-forming potential after 6 days at 37 deg C PMID:15456898
- MEH1 (Meh1p): null, classical genetics, 1000-fold reduction in colony-forming potential after 25 days in water, without losing viability PMID:9748261
- MOH1 (Moh1p): null, classical genetics, 10,000-fold reduction in colony-forming potential after 25 days in water, without losing viability PMID:9748261; null, classical genetics, elevated temperature (37°C), 10-100 fold reduction in colony-forming potential after 9 days at 37 deg C PMID:15456898
- NAT1 (peptide alpha-N-acetyltransferase complex A subunit NAT1): null, classical genetics PMID:18199684
- NGR1 (Ngr1p): null, classical genetics, elevated temperature (37°C), reduction in colony-forming potential after incubation at 37 deg C in at least two of four trials PMID:15456898
- OM45 (Om45p): null, classical genetics, elevated temperature (37°C), 100-1000 fold reduction in colony-forming potential after 16 days at 37 deg C PMID:15456898
- OPI1 (transcriptional regulator OPI1): null, classical genetics PMID:23578934
- PET100 (Pet100p): null, classical genetics, 10,000-fold reduction in colony-forming potential after 25 days in water, without losing viability PMID:9748261
- PFK1 (6-phosphofructokinase subunit alpha): null, classical genetics PMID:11221662
- PFK2 (6-phosphofructokinase subunit beta): null, classical genetics PMID:11221662
- PNC1 (nicotinamidase): null, classical genetics, elevated temperature (37°C), 10-fold reduction in colony-forming potential after 16 days at 37 deg C PMID:15456898
- POR1 (porin POR1): null, classical genetics, elevated temperature (37°C), 100-1000 fold reduction in colony-forming potential after 16 days at 37 deg C PMID:15456898; null, classical genetics PMID:18199684
- PST2 (flavodoxin-like fold family protein): null, classical genetics, elevated temperature (37°C), 10-fold reduction in colony-forming potential after 16 days at 37 deg C PMID:15456898
- PTC2 (type 2C protein phosphatase PTC2): null, classical genetics, 10,000-fold reduction in colony-forming potential after 25 days in water, without losing viability PMID:9748261
- PTC6 (type 2C protein phosphatase PTC6): null, classical genetics PMID:17166847
- QCR7 (ubiquinol--cytochrome-c reductase subunit 7): null, classical genetics, elevated temperature (37°C), 100-1000 fold reduction in colony-forming potential after 6 days at 37 deg C PMID:15456898; null, classical genetics PMID:18199684
- RIP1 (ubiquinol--cytochrome-c reductase catalytic subunit RIP1): null, classical genetics, elevated temperature (37°C), 100-1000 fold reduction in colony-forming potential after 6 days at 37 deg C PMID:15456898
- RNT1 (ribonuclease III): null, classical genetics, 10,000-fold reduction in colony-forming potential after 25 days in water, without losing viability PMID:9748261
- RNY1 (ribonuclease T2): overexpression, classical genetics PMID:19332891
- RPN11 (proteasome regulatory particle lid subunit RPN11): conditional, classical genetics PMID:23936414
- RPO41 (DNA-directed RNA polymerase): reduction of function, classical genetics, glucose carbon source PMID:16782871
- SCH9 (serine/threonine protein kinase SCH9): null, classical genetics, survival in stationary phase measured after pre-growth on YPG PMID:16784770
- SDH1 (succinate dehydrogenase flavoprotein subunit SDH1): null, classical genetics, incubated in water, fitness against starvation decreased relative to wild type cells PMID:21515692
- SDH2 (succinate dehydrogenase iron-sulfur protein subunit SDH2): null, classical genetics, elevated temperature (37°C), 100-1000 fold reduction in colony-forming potential after 6 days at 37 deg C PMID:15456898; null, classical genetics, incubated in water, fitness against starvation decreased relative to wild type cells PMID:21515692
- SDH4 (succinate dehydrogenase membrane anchor subunit SDH4): null, classical genetics, elevated temperature (37°C), 100-1000 fold reduction in colony-forming potential after 6 days at 37 deg C PMID:15456898
- SET1 (histone methyltransferase SET1): null, classical genetics PMID:9398665
- SIN4 (Sin4p): unspecified, classical genetics, 200-fold lower survival rate than wild type cells PMID:11139488
- SIP2 (Sip2p): null, classical genetics, 10,000-fold reduction in colony-forming potential after 25 days in water, without losing viability PMID:9748261
- SKN7 (kinase-regulated stress-responsive transcription factor SKN7): null, classical genetics, survival in stationary phase measured after pre-growth on YPG PMID:16784770
- SOD2 (superoxide dismutase SOD2): null, classical genetics, elevated temperature (37°C), 10-100 fold reduction in colony-forming potential after 9 days at 37 deg C PMID:15456898
- SPG1 (Spg1p): null, classical genetics, elevated temperature (37°C), reduction in colony-forming potential after incubation at 37 deg C in at least two of four trials PMID:15456898
- SPG3 (Spg3p): null, classical genetics, elevated temperature (37°C), reduction in colony-forming potential after incubation at 37 deg C in at least two of four trials PMID:15456898
- SPG4 (Spg4p): null, classical genetics, elevated temperature (37°C), 10-fold reduction in colony-forming potential after 9 days at 37 deg C, and after 16 days at 37 deg  PMID:15456898
- SPG5 (Spg5p): null, classical genetics, elevated temperature (37°C), 100-1000 fold reduction in colony-forming potential after 16 days at 37 deg C PMID:15456898; null, classical genetics PMID:22904326
- SSN2 (Ssn2p): unspecified, classical genetics, 200-fold lower survival rate than wild type cells PMID:11139488
- SSN3 (cyclin-dependent serine/threonine protein kinase SSN3): unspecified, classical genetics, 200-fold lower survival rate than wild type cells PMID:11139488
- SSN8 (cyclin-dependent protein serine/threonine kinase regulator SSN8): unspecified, classical genetics, 200-fold lower survival rate than wild type cells PMID:11139488
- TPK2 (cAMP-dependent protein kinase catalytic subunit TPK2): conditional, classical genetics PMID:33039554
- UBI4 (ubiquitin): null, classical genetics, lose viability within days PMID:3030556; null, classical genetics PMID:18199684
- UGP1 (UTP glucose-1-phosphate uridylyltransferase): repressible, classical genetics, severely shortened survival; prolonged in trehalose supplemented media PMID:26498530
- UIP4 (Uip4p): null, classical genetics, noticeable reduction in the viability of the null mutant relative to wt with increasing number of da PMID:41757620
- VAN1 (Van1p): null, classical genetics, viability on rich medium at 15 days decreased relative to wt PMID:2137555; null, classical genetics, 10,000-fold reduction in colony-forming potential after 25 days in water, without losing viability PMID:9748261
- VMS1 (Vms1p): null, classical genetics, stationary phase viability is even lower in the S288C background PMID:21070972
- VPS20 (ESCRT-III subunit protein VPS20): null, classical genetics, 10,000-fold reduction in colony-forming potential after 25 days in water, without losing viability PMID:9748261
- VRG4 (GDP-mannose transporter): unspecified, classical genetics, viability on rich medium at 15 days decreased relative to wt PMID:2137555
- YFH1 (ferroxidase): null, classical genetics, rapid loss of viability, as chronological lifespan reduced PMID:15130665
- YJR114W: null, classical genetics, 10,000-fold reduction in colony-forming potential after 25 days in water, without losing viability PMID:9748261
- YME1 (i-AAA protease YME1): null, classical genetics, chronological lifespan PMID:18298044
